Decreased Compensatory Feeding Amount MP:0011957
Mus musculus, Enrichr library MGI Mammalian Phenotype Level 4 2024

Set type: genes associated with a phenotype
Resource: http://www.informatics.jax.org/

Genes (13):
Alkal2, C1ql4, Camkk2, Ccdc198, Galp, Magel2, Mc3r, Npy1r, Oxt, Pomc, Rcan2, Rxfp4, Ubb
